Organism: Homo sapiens
Source: Enrichr library GWAS Catalog 2025
Set type: genes mapped to variants associated with a trait
Resource: https://www.ebi.ac.uk/gwas

Genes (14):
AGBL4, BAG5, CACNA1C, FHIT, ITIH3, MATN1, PSORS1C2, RTN1, SPATA31D1, TCF4, TSNARE1, VPS45, ZCCHC14, ZNF804A

Gene set: BROAD DEPRESSION OR SCHIZOPHRENIA
